Organism: Sus scrofa
Source: Gene Ontology annotations
Aspect: biological process
Evidence codes: IBA biological aspect of ancestor; IEA electronic annotation

Genes annotated directly (3):
- TRAPPC12 (trafficking protein particle complex subunit 12): involved in, IEA
- RNF4 (ring finger protein 4): involved in, IEA
- SENP6 (SUMO specific peptidase 6): involved in, IBA; IEA

GO term: regulation of kinetochore assembly
Any process that modulates the rate, frequency, or extent of kinetochore assembly, the aggregation, arrangement and bonding together of a set of components to form the kinetochore, a multisubunit complex that is located at the centromeric region of DNA and provides an attachment point for the spindle microtubules.
Identifier: GO:0090234
Parent terms: is a regulation of chromosome organization; is a regulation of protein-containing complex assembly; is a regulation of organelle assembly
Regulates: regulates kinetochore assembly
